# Lymphatic Malformation 12

Organism: Homo sapiens
Source: Rat Genome Database disease ontology annotations
Evidence codes: IAGP association of genotype and phenotype

A disease characterized by abnormalities in the development and function of major truncal lymphatic vessels, causing nonimmune hydrops fetalis that results in stillbirth in some cases. Caused by homozygous or compound heterozygous mutation in the MDFIC gene on chromosome 7q31.

Genes annotated directly (1):
- MDFIC (MyoD family inhibitor domain containing): IAGP from ClinVar; IAGP from OMIM; IAGP from ClinVar PMID:25741868

Identifier: DOID:9002507
Synonyms: LMPHM12
Parent terms: is a hereditary lymphedema; is a Hydrops Fetalis
